Organism: Homo sapiens
Source: miEAA, miRTarBase mature

microRNAs (8):
hsa-miR-181a-3p, hsa-miR-29a-5p, hsa-miR-5007-3p, hsa-miR-5571-5p, hsa-miR-5585-3p, hsa-miR-576-5p, hsa-miR-587, hsa-miR-7151-5p

microRNA set: CFHR3
